# UP regulated Y vs VO

Organism: Homo sapiens
Source: Enrichr library Enrichr Users Contributed Lists 2020
Set type: gene lists contributed by users
Resource: https://maayanlab.cloud/Enrichr

Genes (20):
OMA1, F2RL2, TNKS, HMCN1, CA5B, KCNMA1, YEATS4, POSTN, CDH4, KPNA4, OFCC1, IVNS1ABP, BBS9, ZBTB20, COL10A1, ADGRL4, SND1, CLEC2D, PUS7L, USP1
